# HIVEP2 (HIVEP zinc finger 2)

Organism: Homo sapiens
Source: ChEA3 tissue library, breast
Content: genes co-expressed with the factor in samples of this tissue

Co-expressed genes (300):
CYLD, CXCL2, CTTNBP2NL, FAM135A, EP300, IFI16, USP53, ELL2, IL6, FMNL2, RAPGEF2, OTUD4, SPEN, FNDC3B, NFKB1, DOCK9, KLF6, LHFPL2, CXCL3, BIRC3, ANKRD17, SERINC1, CREB5, HIVEP1, ADAMTS9,
MBNL2, ZC3H12C, ANGPT2, PRDM1, RASAL2, UBR4, MAP3K4, ARHGAP21, CXCL1, NDEL1, AFF1, PIKFYVE, SELE, JMJD1C, SAMD8, FNDC3A, FRYL, MACF1, DENND5A, RNF111, RANBP2, CRYBG3, SWAP70, WTAP, CCSER2,
PTPRE, ETS2, MORC3, ERC1, EOGT, USP24, ADAM17, PPP3CC, FBXO30, ZBTB21, TUT7, GPR75, PELI1, RASA2, EHBP1, TRIO, FGD6, PTGS2, DSE, NFKBIZ, NFAT5, STX12, DST, ITGA2, PRDM2,
CCDC93, MAP4K4, KIF1B, TAB2, ITPRIP, ETS1, SOD2, PLEKHA3P1, DOCK4, SCAF4, LATS1, CSF3, SLMAP, SERPINB7, AHR, ATF7IP, SERTAD2, LRRFIP2, FAT1, BRWD3, RBMXL1, AFF4, PDE4B, MED23, CLIC4,
USO1, MYSM1, ACVR1, AKAP13, ZNF518B, PALM2AKAP2, RNF217, SOS1, ICAM1, BMP2K, ARFGAP3, ZBTB38, SGMS2, ZMYM6, RGPD6, SVIL, LUZP1, MAML2, SLC9B2, AC090094.1, ARL4AP1, IQGAP1, OSMR, ZNF655, SUCLG2P2,
SAT1, RP11-382D8.3, FOXJ3, MKLN1, KLHL2, SLK, BMPR2, EBLN2, RP11-381O7.3, USP16, MTF1, N4BP1, ZFP91, FAS, RP11-1275J23.3, EDNRB, SUSD6, ZNF548, TRAV8-3, RP11-281O15.5, NAMPT, KIAA1671, MYO1E, ATP1B3P1, ASXL2,
PNRC1, RP11-667K14.8, RP11-444B24.2, SGK1, RP11-1324A7.2, RP11-79J24.1, NCOA7, FAM163A, OR2A14, MTND2P3, RNASE11, PSME4, RPL5P19, TIPARP, FNIP2, RP11-655B23.1, AGGF1P8, ETV3, MSN, RP11-368M16.8, TRIP12, LRRC8C, AMER2, PMS2P11, LAMTOR3P2,
AKAP12, TRIM5, TNFAIP6, JMY, RP11-756D7.1, BTAF1, IL6R, CTD-3222D19.2, OR4C9P, CTD-3214H19.12, CCND2, PSMD11, TCF12, BMP2, CBLB, GEM, NXT1P1, ITGB1P1, RP11-271K11.1, CCL2, IGF2R, PSMA6P1, PHLDB2, RIC1, KIAA1217,
EMP1, AGGF1P7, EID3, FAUP2, SMC5, PDZD8, KDM6A, DEFB108B, RP11-262M14.2, LSM3P4, FAM3C2P, AGGF1P5, RPS27AP14, GGNBP1, SOCS5, PPTC7, ATP11B, OR4A49P, SLFN5, TES, FHIP1A, RP11-552E4.3, IGHV3-35, PLEKHG1, INO80D,
PTPN12, SPTBN1, OR2A12, SH3GLB1, SOX7, BTBD6P1, IRAK2, WNK1, KIDINS220, RP11-129H15.4, RLF, FBXW4P1, BACH1, IFNGR1, CLMP, FLVCR1, NAV2, KDSR, RGL1, VPS13D, ACSL4, BLTP1, NR3C1, PPP6R2P1, C2CD2,
ZFYVE9, RBMXP1, HSP90AA5P, PDCD1LG2, KLF12, ROCK2, NFE2L2, RNF19B, C12orf56, SH3PXD2A, RAPH1, KLF13, PHLPP1, ARHGAP31, RP11-211G3.2, CLDN12, PIK3CA, ATP10D, CDK17, MPZL1, ANXA1, PCDHGB7, ZNF529, RP1-15D7.1, USP25,
SOS2, DYRK3, SOCS6, OR2A25, PDLIM5, ABLIM1, MET, AC002400.1, FEM1C, SEC14L3, ABCA1, USP12, SPAG9, TLL1, RGPD8, WWTR1, SASH1, TGFBR2, RESF1, EVC2, AC105443.2, ACTBP12, RND3, AGGF1P4, CDK14
